Organism: Homo sapiens
Source: Gene Ontology annotations
Aspect: cellular component
Evidence codes: IEA electronic annotation; TAS traceable author statement

Genes annotated directly (2):
- AGRN (agrin): located in, TAS PMID:28040522; IEA
- HSPG2 (heparan sulfate proteoglycan 2): located in, TAS PMID:28040522; IEA

GO term: gel phase of basement membrane
Gel formed of proteglycans filling the basement membrane ECM space.
Identifier: GO:0140148
Parent terms: is a external encapsulating structure; part of basement membrane
